Organism: Homo sapiens
Source: Harmonizome dataset HMDB Metabolites of Enzymes
Set type: metabolite
Association: protein-metabolite associations by manual literature curation
Measurement: association by literature curation

Genes (34):
- APOA1 (apolipoprotein A1)
- APOA4 (apolipoprotein A4)
- APOA5 (apolipoprotein A5)
- APOB (apolipoprotein B)
- APOC3 (apolipoprotein C3)
- APOE (apolipoprotein E)
- CD36 (CD36 molecule (CD36 blood group))
- CEL (carboxyl ester lipase)
- CES1 (carboxylesterase 1)
- CETP (cholesteryl ester transfer protein)
- CPT1A (carnitine palmitoyltransferase 1A)
- CPT1B (carnitine palmitoyltransferase 1B)
- CPT2 (carnitine palmitoyltransferase 2)
- DGAT1 (diacylglycerol O-acyltransferase 1)
- DGAT2 (diacylglycerol O-acyltransferase 2)
- LIPA (lipase A, lysosomal acid type)
- LIPC (lipase C, hepatic type)
- LIPE (lipase E, hormone sensitive type)
- LIPF (lipase F, gastric type)
- LIPG (lipase G, endothelial type)
- LPL (lipoprotein lipase)
- MGLL (monoglyceride lipase)
- MOGAT1 (monoacylglycerol O-acyltransferase 1)
- MOGAT2 (monoacylglycerol O-acyltransferase 2)
- MOGAT3 (monoacylglycerol O-acyltransferase 3)
- MTTP (microsomal triglyceride transfer protein)
- P4HB (prolyl 4-hydroxylase subunit beta)
- PLB1 (phospholipase B1)
- PNLIP (pancreatic lipase)
- PNLIPRP1 (pancreatic lipase related protein 1)
- PNLIPRP2 (pancreatic lipase related protein 2 (gene/pseudogene))
- PNPLA3 (patatin like domain 3, 1-acylglycerol-3-phosphate O-acyltransferase)
- PNPLA4 (patatin like domain 4, phospholipase and triacylglycerol lipase)
- SLC27A1 (solute carrier family 27 member 1)

Set: TG(20:4(5Z,8Z,11Z,14Z)/18:3(6Z,9Z,12Z)/22:5(7Z,10Z,13Z,16Z,19Z))
Link: http://www.hmdb.ca/metabolites/HMDB54196
